# Huntington disease

Organism: Mus musculus
Source: miEAA, KEGG mature

microRNAs (260):
mmu-miR-29b-3p, mmu-miR-452-5p, mmu-miR-26b-5p, mmu-miR-696, mmu-miR-466l-5p, mmu-miR-453, mmu-miR-666-3p, mmu-miR-290a-5p, mmu-miR-410-3p, mmu-miR-1198-5p, mmu-miR-760-5p, mmu-miR-878-3p, mmu-miR-3470b, mmu-miR-322-5p, mmu-miR-883a-3p, mmu-miR-574-5p, mmu-miR-370-3p, mmu-miR-423-3p, mmu-miR-338-5p, mmu-miR-669c-3p, mmu-miR-466e-3p, mmu-miR-186-5p, mmu-miR-466c-3p, mmu-miR-10b-5p, mmu-miR-466n-3p,
mmu-miR-592-5p, mmu-miR-5113, mmu-miR-466i-3p, mmu-miR-1195, mmu-miR-136-5p, mmu-miR-3085-3p, mmu-miR-706, mmu-miR-466i-5p, mmu-miR-1912-3p, mmu-miR-466p-5p, mmu-miR-143-3p, mmu-miR-668-3p, mmu-miR-1907, mmu-miR-302b-3p, mmu-miR-105, mmu-miR-3082-5p, mmu-miR-329-3p, mmu-miR-19b-3p, mmu-miR-1981-5p, mmu-miR-9-5p, mmu-miR-488-3p, mmu-miR-503-5p, mmu-miR-99b-5p, mmu-miR-339-5p, mmu-miR-142a-5p,
mmu-miR-542-3p, mmu-miR-467f, mmu-miR-146a-5p, mmu-miR-362-5p, mmu-miR-1187, mmu-miR-1931, mmu-miR-107-3p, mmu-miR-362-3p, mmu-miR-181a-5p, mmu-miR-30a-5p, mmu-miR-344e-3p, mmu-miR-148a-3p, mmu-miR-1941-3p, mmu-miR-188-5p, mmu-miR-3473a, mmu-miR-466b-3p, mmu-miR-681, mmu-miR-467a-5p, mmu-miR-181b-5p, mmu-miR-138-5p, mmu-miR-152-3p, mmu-miR-3471, mmu-miR-291a-3p, mmu-miR-466e-5p, mmu-miR-466p-3p,
mmu-miR-5106, mmu-miR-1a-3p, mmu-miR-302a-3p, mmu-miR-713, mmu-miR-214-3p, mmu-miR-122-5p, mmu-miR-148b-3p, mmu-miR-101a-3p, mmu-miR-128-3p, mmu-miR-3065-5p, mmu-miR-466o-3p, mmu-miR-301b-3p, mmu-miR-378a-3p, mmu-miR-448-3p, mmu-miR-541-5p, mmu-miR-377-3p, mmu-miR-3087-3p, mmu-miR-804, mmu-miR-1906, mmu-miR-547-3p, mmu-miR-466l-3p, mmu-miR-3089-5p, mmu-miR-10a-5p, mmu-miR-1954, mmu-miR-500-3p,
mmu-miR-677-5p, mmu-miR-139-5p, mmu-miR-3100-3p, mmu-miR-292a-5p, mmu-miR-199a-3p, mmu-miR-223-3p, mmu-miR-221-3p, mmu-miR-5098, mmu-miR-297a-5p, mmu-miR-495-3p, mmu-miR-1943-5p, mmu-miR-466m-5p, mmu-miR-1971, mmu-miR-674-5p, mmu-miR-434-3p, mmu-miR-27a-5p, mmu-miR-16-5p, mmu-miR-669n, mmu-miR-1197-3p, mmu-miR-3066-5p, mmu-let-7b-5p, mmu-miR-5135, mmu-miR-1264-3p, mmu-miR-216b-5p, mmu-miR-935,
mmu-miR-1188-5p, mmu-miR-17-5p, mmu-miR-669j, mmu-miR-1896, mmu-miR-1224-5p, mmu-miR-669m-5p, mmu-miR-27b-3p, mmu-miR-466j, mmu-miR-133a-3p, mmu-miR-294-3p, mmu-miR-2136, mmu-miR-1190, mmu-miR-369-3p, mmu-miR-882, mmu-miR-297c-5p, mmu-miR-471-3p, mmu-miR-381-3p, mmu-miR-466d-3p, mmu-miR-1306-5p, mmu-miR-3064-3p, mmu-miR-694, mmu-miR-489-3p, mmu-miR-669m-3p, mmu-miR-129-2-3p, mmu-miR-539-3p,
mmu-miR-876-5p, mmu-miR-15b-5p, mmu-miR-759, mmu-miR-337-3p, mmu-miR-511-3p, mmu-miR-466q, mmu-miR-497a-5p, mmu-miR-376c-3p, mmu-miR-3064-5p, mmu-miR-101c, mmu-miR-3099-3p, mmu-miR-1192, mmu-miR-361-5p, mmu-miR-693-5p, mmu-miR-302d-3p, mmu-miR-34b-5p, mmu-miR-15a-5p, mmu-miR-1897-5p, mmu-miR-669f-3p, mmu-miR-342-3p, mmu-miR-883a-5p, mmu-miR-3095-5p, mmu-miR-20a-5p, mmu-miR-466a-5p, mmu-miR-10a-3p,
mmu-miR-24-3p, mmu-miR-203-3p, mmu-miR-323-5p, mmu-miR-1930-5p, mmu-miR-30e-5p, mmu-miR-466f-3p, mmu-miR-363-5p, mmu-miR-340-5p, mmu-miR-132-3p, mmu-miR-204-5p, mmu-miR-297b-5p, mmu-miR-27a-3p, mmu-miR-295-3p, mmu-miR-590-3p, mmu-miR-149-5p, mmu-miR-466d-5p, mmu-miR-697, mmu-miR-466n-5p, mmu-miR-297b-3p, mmu-miR-3106-5p, mmu-miR-546, mmu-miR-374b-5p, mmu-miR-21a-5p, mmu-miR-466a-3p, mmu-miR-7b-5p,
mmu-miR-5101, mmu-miR-672-3p, mmu-miR-3058-5p, mmu-miR-7a-5p, mmu-miR-184-3p, mmu-miR-30b-3p, mmu-miR-26a-5p, mmu-miR-679-3p, mmu-miR-667-3p, mmu-miR-3069-3p, mmu-miR-324-3p, mmu-miR-1199-5p, mmu-miR-3473d, mmu-miR-466m-3p, mmu-miR-758-3p, mmu-miR-296-3p, mmu-miR-467g, mmu-miR-124-3p, mmu-miR-23a-3p, mmu-miR-466k, mmu-miR-3110-5p, mmu-miR-669i, mmu-miR-709, mmu-miR-466g, mmu-miR-195a-5p,
mmu-miR-335-3p, mmu-miR-1b-5p, mmu-miR-185-5p, mmu-miR-3095-3p, mmu-miR-501-3p, mmu-miR-129-1-3p, mmu-miR-150-5p, mmu-miR-665-3p, mmu-miR-103-3p, mmu-miR-466h-5p, mmu-miR-1955-3p, mmu-miR-344d-3p, mmu-miR-30d-5p, mmu-miR-153-3p, mmu-miR-761, mmu-miR-425-5p, mmu-miR-5119, mmu-miR-134-5p, mmu-miR-216a-5p, mmu-miR-712-5p, mmu-miR-206-3p, mmu-miR-883b-3p, mmu-miR-1968-5p, mmu-miR-3572-3p, mmu-miR-673-5p,
mmu-miR-764-5p, mmu-miR-199b-3p, mmu-miR-5127, mmu-miR-5125, mmu-miR-380-3p, mmu-miR-125b-5p, mmu-let-7d-5p, mmu-miR-298-5p, mmu-miR-129-5p, mmu-miR-1927
